Organism: Homo sapiens
Source: Human Phenotype Ontology gene annotations

Genes with this phenotype in their diseases (1):
- TGFBI (transforming growth factor beta induced): epithelial basement membrane dystrophy (OMIM:121820)

Phenotype: Map-dot-fingerprint corneal dystrophy
Identifier: HP:0007690
Parent terms: is a Corneal erosion
